# mannosyl-oligosaccharide 1,2-alpha-mannosidase activity

Organism: Homo sapiens
Source: Harmonizome dataset GO Molecular Function Annotations
Set type: molecular function
Association: gene-molecular function associations from curated gene annotations
Measurement: association by literature curation

Catalysis of the hydrolysis of the terminal (1->2)-linked alpha-D-mannose residues in the oligo-mannose oligosaccharide Man(9)(GlcNAc)(2). (Gene Ontology, GO_0004571)

Genes (7):
EDEM1, EDEM2, EDEM3, MAN1A1, MAN1A2, MAN1B1, MAN1C1

Link: http://amigo.geneontology.org/amigo/term/GO:0004571
